Organism: Homo sapiens
Source: MSigDB 2026.2.Hs, GO biological process

Members (22):
- ABHD17B (abhydrolase domain containing 17B, depalmitoylase)
- APOE (apolipoprotein E)
- APP (amyloid beta precursor protein)
- CFL1 (cofilin 1)
- FCGR2B (Fc gamma receptor IIb)
- FYN (FYN proto-oncogene, Src family tyrosine kinase)
- GRIN2B (glutamate ionotropic receptor NMDA type subunit 2B)
- GRIN3A (glutamate ionotropic receptor NMDA type subunit 3A)
- HOMER1 (homer scaffold protein 1)
- IGF1R (insulin like growth factor 1 receptor)
- INS (insulin)
- INSR (insulin receptor)
- ITGA3 (integrin subunit alpha 3)
- MIR30B (microRNA 30b)
- MTMR2 (myotubularin related protein 2)
- NEDD9 (neural precursor cell expressed, developmentally down-regulated 9)
- PICK1 (protein interacting with PRKCA 1)
- PRNP (prion protein (Kanno blood group))
- TREM2 (triggering receptor expressed on myeloid cells 2)
- VPS35 (VPS35 retromer complex component)
- ZMYND8 (zinc finger MYND-type containing 8)
- ZNF804A (zinc finger protein 804A)

Gene set: GOBP_DENDRITIC_SPINE_MAINTENANCE
dendritic spine maintenance
Exact source: GO:0097062
